Organism: Rattus norvegicus
Source: miEAA, miRWalk GO mature

microRNAs (2):
rno-miR-133a-3p rno-miR-29b-3p

microRNA set: GO0001958 endochondral ossification
